19225562-TableS1
Homo sapiens, Harmonizome dataset GeneSigDB Published Gene Signatures

Study: PMID:19225562
Link: http://genesigdb.org/genesigdb/signaturedetail.jsp?signatureId=19225562-TableS1
Set type: PubMedID
Association: gene-PubMedID associations by PubMedID of publication reporting gene signature
Measurement: association by data aggregation

Genes (421):
ABCA8, ABCF1, ABHD2, ABLIM3, ACACB, ACP5, ACTR3B, ADCY9, ADH1B, AGK, AGTR1, AK2, ALDH3A2, AMFR, AOX1, APBA2, APOL1, APOL6, APP, ARF4, ASAH1, ASAP2, ATP2C1, ATP6AP2, AURKA,
B4GALT5, BIRC5, BNIP3L, BPGM, BTN3A2, BUB1, BUB1B, C14orf132, C1GALT1, CAPN6, CAPRIN1, CARM1, CBS, CCDC47, CCDC59, CCL5, CCNA2, CCNB1, CCNE2, CCNI, CCT6A, CD302, CD47, CDC20, CDC25A,
CDC37L1, CDC42BPA, CDH1, CDH3, CDKN2A, CENPA, CEP55, CEP57, CFAP69, CFD, CHD7, CHEK1, CHRD, CKS2, CLK1, CMC4, COL13A1, COL9A3, COLEC12, CRYBB2, CRYL1, CXCL10, CXCL11, CYBRD1, CYCS,
CYP2J2, DACH1, DAPL1, DBF4, DDIT4, DDX17, DHRS1, DLGAP5, DNAJC15, DNM1L, DPP8, DSC2, DSG2, DSP, DUSP14, DUT, E2F5, ECM1, ECT2, EFEMP1, EFHC1, EHF, EIF3B, EIF3M, EIF5,
EIF5B, ENOSF1, EPCAM, EPHA4, ESPL1, ETFA, ETV5, EZH2, F8, FABP4, FABP7, FAM20B, FASTKD4, FBL, FBXO16, FBXO5, FGF13, FHL1, FMOD, FNBP1L, FOLH1, FOS, FOXK2, FOXM1, FRAT2,
FRMD4B, FTSJ3, GABBR1, GABBR2, GADD45G, GALNT3, GAPVD1, GARS1, GCH1, GGCT, GGH, GINS1, GLI3, GLT8D1, GLUL, GMDS, GMNN, GNB5, GNE, GPX4, GSDMB, GSTT1, H2BC11, HCFC1R1, HIP1R,
HLA-DQA1, HLA-DQB1, HMGA1, HMGB3, HNMT, HNRNPA3, HSD17B4, HYI, ICAM3, IDO1, IDS, IDUA, IFIH1, IGHA1, IGHD, IGHGP, IGHM, IGHV4-61, IGKC, IGKV1-13, IGKV3-20, IGLC2, IGLJ3, IGLL3P, IGLL5,
IGLV3-19, IL13RA1, IL1R1, IL6R, ILF3, ISG15, ISG20, ITM2C, ITPR1, ITPR3, JADE3, JCHAIN, JPT1, KDM1A, KIAA1549L, KIF11, KIF20A, KIF4A, KLHL2, KRT16, KRT7, KRT81, LANCL2, LAPTM4B, LEPR,
LMNB1, LPAR1, LRIF1, LRPAP1, MAD2L1, MAF, MAN1C1, MAN2B2, MANBA, MAOA, MAP3K12, MARCKSL1, MAST4, MBNL2, MCM2, MCM4, ME3, MED24, MELK, MEOX2, MIR650, MLH1, MLLT3, MOAP1, MORC2,
MPPE1, MPZL2, MR1, MRPL19, MRPL2, MRPL42, MRPS12, MT1X, MT2A, MTAP, MTFR1, MTHFD2, MYBL1, MYNN, MYO10, NAIP, NAT10, NBN, NDC80, NEK3, NENF, NLGN4X, NME1-NME2, NOL6, NPM3,
NR4A2, NRIP3, NUP205, OAS1, OAS2, ODC1, OLFM1, OSBPL8, PADI2, PAICS, PARP12, PDE4A, PDHA1, PDIA5, PDIA6, PEX6, PHGDH, PLAA, PLAAT1, PLAGL1, PLCH1, POU2AF1, PPA1, PPARD, PPAT,
PPIG, PPM1G, PRC1, PRP4K, PSMB9, PSMC2, PSMD12, PSMD3, PSPH, PTBP3, PTP4A2, PTPRK, PTPRN2, PTS, PUS7, QDPR, RAB13, RAD51AP1, RAPGEF3, RB1, RBM14, RCOR3, REPS2, RETREG2, RIGI,
RMI1, RNASE4, RNU1-1, RPIA, RPL13, RPP40, RPS19, RRAS2, RRM2, RSAD2, RSRP1, RTCA, S100P, SACM1L, SAT1, SCGB2A1, SCUBE2, SDC1, SERBP1, SEZ6L2, SF3B1, SF3B3, SH3BGRL, SHMT2, SIAH1,
SINHCAF, SLC25A10, SLC27A3, SLC30A1, SLC35F2, SLC39A7, SLC49A3, SLC5A6, SLC7A1, SLC7A5, SMARCA4, SMARCD3, SNED1, SNX1, SOS1, SOX11, SOX4, SPAG5, SPATA20, SPCS3, SPP1, SRPK1, SRPRA, SRSF6, SSBP1,
SSR1, STAG2, STAP2, STAT1, STOM, STYK1, SYCP2, SYT17, TAP1, TAP2, TBC1D31, TBC1D5, TBC1D8, TCP1, TDRD3, TENT5A, TES, TFDP1, THBD, TIMM23, TM2D1, TMED2, TMEM121, TMEM127, TMEM132A,
TMEM158, TMPO, TNXA, TOP2A, TOPORS, TOR1AIP1, TRAF5, TRAK1, TRIAP1, TRPC1, TRPV6, TSLIG3A, TSPAN31, TSPAN4, TSPAN8, TSPYL5, TSR1, TTK, TYMP, U2AF2, UBAP2, UBE2C, UBE2I, UBE2N, UROD,
USP4, VASH2, VCP, VEGFA, VPS37B, WSB2, XK, YWHAQ, YY1, ZBED4, ZBTB38, ZBTB5, ZC3HAV1, ZHX3, ZIC1, ZMYND11, ZNF277, ZNF281, ZNF302, ZNF331, ZNF688
